pharyngoconjunctival fever
Xenopus laevis, Alliance of Genome Resources disease annotations

A viral infectious disease that results in infection located in pharynx or located in conjunctiva, has material basis in Human adenovirus 3 or 7, serotypes of Mastadenovirus blackbeardi, which are transmitted by droplet spread of respiratory secretions or transmitted by fomites. The infection has symptom fever, has symptom lymphadenopathy of the neck, and has symptom headache.

Identifier: DOID:13801
Synonyms: adenoviral pharyngoconjunctivitis; human adenovirus infection; pharyngo conjunctival fever
Parent terms: is a conjunctival disease; is a Adenoviridae Infections
Evidence codes: IEA electronic annotation

Associated genes (4):
- crp.2.L (C-reactive protein, pentraxin-related, gene 2 L homeolog): marker via orthology, IEA based on CRP (Hsa)
- crp.2.S (C-reactive protein, pentraxin-related, gene 2 S homeolog): marker via orthology, IEA based on CRP (Hsa)
- crp.4.L (C-reactive protein, pentraxin-related, gene 4 L homeolog): marker via orthology, IEA based on CRP (Hsa)
- crp.L (C-reactive protein, pentraxin-related L homeolog): marker via orthology, IEA based on CRP (Hsa)
